insulin receptor signaling pathway
Homo sapiens, Gene Ontology annotations

The series of molecular signals generated as a consequence of the insulin receptor binding to insulin.

Identifier: GO:0008286
Synonyms: insulin receptor signalling pathway
Parent terms: is a cell surface receptor protein tyrosine kinase signaling pathway; part of cellular response to insulin stimulus
Aspect: biological process
Evidence codes: IBA biological aspect of ancestor; IDA direct assay; IEA electronic annotation; IGI genetic interaction; IMP mutant phenotype; IPI physical interaction; ISS sequence or structural similarity; NAS non-traceable author statement; TAS traceable author statement

Genes annotated directly (37):
- APPL1 (adaptor protein, phosphotyrosine interacting with PH domain and leucine zipper 1): involved in, TAS PMID:17848569; IMP PMID:26073777; IBA
- CAV2 (caveolin 2): involved in, IDA PMID:20455999; IBA
- AKT1 (AKT serine/threonine kinase 1): involved in, IMP PMID:8978681; ISS (occurs in myotube); ISS; IBA; 1 more
- FOXO1 (forkhead box O1): involved in, ISS; IBA; IEA
- MTCL2 (microtubule crosslinking factor 2): involved in, IEA; ISS PMID:20813965
- INS (insulin): involved in, IMP PMID:14615391; IDA PMID:15792832; IGI with INS (occurs in aortic smooth muscle cell) PMID:19727662; IDA PMID:20455999; 2 more
- PDK2 (pyruvate dehydrogenase kinase 2): involved in, ISS; IEA
- RARRES2 (retinoic acid receptor responder 2): involved in, IDA PMID:18242188
- SLC39A14 (solute carrier family 39 member 14): acts upstream of, ISS
- FOXO4 (forkhead box O4): involved in, IDA PMID:10217147
- PIK3R3 (phosphoinositide-3-kinase regulatory subunit 3): involved in, TAS PMID:9524259; IBA
- SHC1 (SHC adaptor protein 1): involved in, ISS; IBA
- GAB1 (GRB2 associated binding protein 1): involved in, TAS PMID:8596638
- APC (APC regulator of Wnt signaling pathway): involved in, IMP PMID:28057765
- IDE (insulin degrading enzyme): involved in, NAS PMID:3059494
- FOXC2 (forkhead box C2): involved in, IDA PMID:16456100
- RHOQ (ras homolog family member Q): involved in, IMP PMID:11309621
- FER (FER tyrosine kinase): involved in, ISS; IEA
- IGF2 (insulin like growth factor 2): involved in, TAS PMID:1845984; ISS (causally upstream of positive regulation of glycogen biosynthetic process); IEA
- GPLD1 (glycosylphosphatidylinositol specific phospholipase D1): involved in, IDA PMID:18328347; IBA
- AKT2 (AKT serine/threonine kinase 2): involved in, IMP PMID:16814735; TAS PMID:21432781; IBA
- PHIP (PHIP subunit of CUL4-Ring ligase complex): involved in, NAS PMID:11018022
- PIK3C2A (phosphatidylinositol-4-phosphate 3-kinase catalytic subunit type 2 alpha): involved in, TAS PMID:17371240
- IGF1R (insulin like growth factor 1 receptor): involved in, TAS PMID:10829031; IBA; ISS (occurs in cerebral cortex neuron) PMID:19406747
- C2CD5 (C2 calcium dependent domain containing 5): involved in, IDA PMID:21907143; ISS; IEA
- BCAR3 (BCAR3 adaptor protein, NSP family member): involved in, IMP PMID:24216110; IBA
- GSK3A (glycogen synthase kinase 3 alpha): involved in, IBA; IEA; ISS PMID:18285345
- BAIAP2 (BAR/IMD domain containing adaptor protein 2): involved in, TAS PMID:10343108
- GRB2 (growth factor receptor bound protein 2): involved in, IPI with IRS1 PMID:8388384; IEA
- IRS4 (insulin receptor substrate 4): involved in, IEA; IBA
- IGF1 (insulin like growth factor 1): involved in, IDA (occurs in neuron; has input IGF1R; occurs in plasma membrane) PMID:22635104
- GRB10 (growth factor receptor bound protein 10): involved in, ISS; IBA
- IRS2 (insulin receptor substrate 2): involved in, IEA; ISS; IBA
- IRS1 (insulin receptor substrate 1): involved in, IDA PMID:16516141; IMP PMID:16814735; IDA PMID:23401856; IDA PMID:38056462; 4 more
- INSR (insulin receptor): involved in, IGI with INS (occurs in aortic smooth muscle cell) PMID:19727662; IDA PMID:20455999; IDA PMID:3518947; NAS PMID:37001136; 7 more
- PIK3CA (phosphatidylinositol-4,5-bisphosphate 3-kinase catalytic subunit alpha): involved in, TAS PMID:19200708; IEA
- AP3S1 (adaptor related protein complex 3 subunit sigma 1): involved in, TAS PMID:9792713

Genes annotated directly: involved in, IBA; IEA (5):
PIK3R1, GSK3B, PDPK1, PIK3R2, PDK4

Genes annotated directly: involved in, ISS (5):
BCAR1 PDE3B PTPN2 SH2B2 SORBS1

Genes annotated directly: involved in, IBA (6):
AKT3, GRB14, INSRR, PDPK2P, SOCS7, STXBP4

Genes annotated directly: involved in, IEA (9):
- DNAI1 (dynein axonemal intermediate chain 1)
- HRAS (HRas proto-oncogene, GTPase)
- IGFBP1 (insulin like growth factor binding protein 1)
- MAPK1 (mitogen-activated protein kinase 1)
- MAPK3 (mitogen-activated protein kinase 3)
- NDEL1 (nudE neurodevelopment protein 1 like 1)
- RAF1 (Raf-1 proto-oncogene, serine/threonine kinase)
- SOS1 (SOS Ras/Rac guanine nucleotide exchange factor 1)
- SOS2 (SOS Ras/Rho guanine nucleotide exchange factor 2)

Shown not to apply (2):
- NAMPT (nicotinamide phosphoribosyltransferase): involved in, IDA PMID:17983582
- GRB7 (growth factor receptor bound protein 7): involved in, IBA

Complexes and other annotated entities (4):
- INSR, insulin receptor complex: involved in, IEA
- INSR-IGF1R, hybrid insulin receptor complex: involved in, IEA
- Insulin-like growth factor 1 receptor complex: involved in, IEA
- INS-INSR receptor-ligand complex: involved in, NAS PMID:37001136
